Organism: Caenorhabditis elegans
Source: TransmiR v3, ChIP-seq

Level 1: binding at a predicted promoter (12):
cel-mir-1830, cel-mir-2216, cel-mir-2221, cel-mir-230, cel-mir-239a, cel-mir-246, cel-mir-249, cel-mir-354, cel-mir-356a, cel-mir-52, cel-mir-5549, cel-mir-60

Level 2: binding at a promoter supported by high-throughput data (1):
cel-mir-2215

Transcription factor: nhr-6 (Nuclear hormone receptor family member nhr-6)
